Gene list: HIPPOCAMPAL VOLUME IN MILD COGNITIVE IMPAIRMENT
Species: Homo sapiens
Database: Enrichr library GWAS Catalog 2025
Set type: genes mapped to variants associated with a trait
Resource: https://www.ebi.ac.uk/gwas

Genes (10):
ADAMTS3 ADARB2 HMOX1 KLHDC4 MLANA PFKP RANBP6 RASD2 TOM1 ZCCHC14
